Curated Gene Ontology annotations of one organism
Evidence codes: EXP inferred from experiment; IDA direct assay

carbohydrate catabolic process (biological process, GO:0016052)
- A2SY66 (Vicianin hydrolase): involved in, IDA PMID:17548373

hydrolase activity, hydrolyzing O-glycosyl compounds (molecular function, GO:0004553)
- A2SY66: enables, IDA PMID:17548373

vicianin beta-glucosidase activity (molecular function, GO:0050392)
- A2SY66: enables, EXP PMID:17548373

Organism: Vicia sativa subsp. nigra
